Organism: Homo sapiens
Source: Harmonizome dataset DISEASES Text-mining Gene-Disease Association Evidence Scores 2025
Set type: disease
Association: gene-disease associations from automated text-mining of biomedical literature
Measurement: association by text-mining

Genes (170):
THAP1, TOR1A, GNAL, ANO3, SGCE, CIZ1, REEP4, SNAP25, TOR2A, TAF1, PANK2, CDIP1, GCH1, TAC1, ATP1A3, PRKRA, DRD5, CACNA1A, TUBB4A, PRRT2, CYP1B1, SV2A, PNKD, CTNS, SLC6A3,
ARSG, MYOC, HS1BP3, LTBP2, PLA2G6, KMT2B, KCTD17, OPN4, ATCAY, SNCA, CP, SLC18A2, HPCA, LRRK2, FOXC1, TRPV1, DRD2, PRKN, SV2C, OR4B1, FTL, VAMP1, DCAF17, REEP2, TRPA1,
TH, SYT2, MAOB, VAMP2, VPS16, MAPT, ATXN7, ALB, DNAH17, SPR, PARK7, OR4X2, ATP2A3, C19orf12, CAPN11, FBXO7, ATP13A2, HTR2A, REEP1, PANK1, TIMM8A, TBP, FA2H, ADCY5, ADAMTS10,
AFG3L2, ATXN2, ATXN3, MAOA, ATP7B, MPDU1, P2RX3, NGF, SNAP23, VIM, WDR45, COL6A3, SLC66A1, GNA14, SPTBN2, BDNF, COMT, PPP2R2B, VPS13C, SV2B, VPS35, SLC18A3, CACNA1B, DRD1, DYTN,
EFCAB6, KCNA1, PINK1, ZFP1, LTBP3, PRKCG, PAX6, COASY, MOBP, GPA33, DRD3, CLCN1, ADORA2A, PITX2, MMP9, HSPG2, ACHE, RAB12, DNAJC6, VPS13A, SYNE1, IL6, TGFB1, DDC, WDR36,
TOR1AIP2, HTR1A, IL1B, BCHE, TTBK2, ANK1, KRT12, TMEM151A, ATXN10, NALCN, TARDBP, RAMP1, THAP8, SMAD9, CKMT2, CACNB4, CKMT1B, PLEKHG4, SPG7, ANO10, CKB, CKM, CALB1, NSF, MYH14,
NDUFAF8, FUS, FGF14, SETX, EIF4G1, DNAH8, FOS, VSX1, THAP6, SLC2A1, STX6, AIRE, PANK3, CHAT, KCNC3, TOR3A, MECR, TSR2, POLG, HTR1B

Gene set: Blepharospasm
A focal dystonia that is characterized by the involuntary, forcible contraction of the muscles controlling eye blinks. (Human Disease Ontology, DOID_529)
